Tfap2c (transcription factor AP-2, gamma) (part 2 of 4)
Mus musculus, TFLink, small- and large-scale evidence

Targets, continued:
Dyrk3, Dyrk4, Dysf, Dzank1, Dzip1, Dzip1l, Dzip3, E030030I06Rik, E130114P18Rik, E130116L18Rik, E230025N22Rik, E2f1, E2f2, E2f3, E2f4, E2f5, E2f6, E2f7, E2f8, E4f1, Eaf1, Eaf2, Ears2, Ebag9, Ebf1,
Ebf2, Ebf3, Ebf4, Ebna1bp2, Ebp, Ebpl, Ecd, Ece1, Ece2, Ecel1, Ech1, Echdc1, Echdc2, Echdc3, Echs1, Eci1, Eci2, Eci3, Ecm1, Ecpas, Ecrg4, Ecscr, Ecsit, Ect2, Ect2l,
Eda, Edar, Edaradd, Edc3, Edc4, Eddm13, Edem1, Edem2, Edem3, Edf1, Edil3, Edn1, Edn3, Ednrb, Edrf1, Eea1, Eed, Eef1a1, Eef1a2, Eef1akmt1, Eef1akmt2, Eef1akmt3, Eef1akmt4, Eef1b2, Eef1d,
Eef1g, Eef2, Eef2k, Eef2kmt, Eefsec, Eeig1, Eeig2, Eepd1, Efcab10, Efcab11, Efcab14, Efcab3, Efcab6, Efcab8, Efcc1, Efemp1, Efemp2, Efhc1, Efhc2, Efhd1, Efhd2, Efl1, Efna1, Efna2, Efna3,
Efna4, Efna5, Efnb1, Efnb2, Efnb3, Efr3a, Efr3b, Efs, Eftud2, Egf, Egfem1, Egfl6, Egfl7, Egfl8, Egflam, Egfr, Egln1, Egln2, Egr1, Egr2, Egr3, Egr4, Ehbp1, Ehbp1l1, Ehd1,
Ehd2, Ehd3, Ehd4, Ehf, Ehhadh, Ehmt1, Ehmt2, Ei24, Eid1, Eid2, Eif1, Eif1a, Eif1ad, Eif1ax, Eif1b, Eif2a, Eif2ak1, Eif2ak2, Eif2ak3, Eif2ak4, Eif2b1, Eif2b2, Eif2b3, Eif2b4, Eif2d,
Eif2s1, Eif2s3x, Eif3a, Eif3b, Eif3c, Eif3d, Eif3e, Eif3f, Eif3g, Eif3h, Eif3i, Eif3j2, Eif3k, Eif3m, Eif4a1, Eif4a2, Eif4a3, Eif4a3l1, Eif4b, Eif4e, Eif4e2, Eif4e3, Eif4ebp2, Eif4enif1, Eif4g1,
Eif4g2, Eif4g3, Eif4h, Eif5, Eif5a, Eif5a2, Eif5b, Eif6, Elac1, Elapor1, Elapor2, Elavl2, Elavl3, Elavl4, Elf1, Elf2, Elf3, Elf4, Elf5, Elfn1, Elk3, Elk4, Ell, Ell3, Elmo1,
Elmo2, Elmo3, Elmod1, Elmod2, Elmod3, Eln, Eloa, Eloc, Elof1, Elovl1, Elovl2, Elovl3, Elovl4, Elovl5, Elovl6, Elovl7, Elp2, Elp4, Elp5, Elp6, Emb, Emc1, Emc10, Emc3, Emc6,
Emc7, Emc8, Emc9, Emd, Eme1, Eme2, Emg1, Emid1, Emilin2, Eml1, Eml2, Eml3, Eml4, Eml6, Emp1, Emp2, Emp3, Emx2, En1, En2, Enah, Enc1, Endod1, Endog, Endou,
Endov, Eng, Engase, Enho, Enkd1, Enkur, Eno1, Eno2, Eno3, Eno4, Enoph1, Enox1, Enox2, Enpp1, Enpp4, Enpp5, Enpp6, Entpd1, Entpd2, Entpd3, Entpd5, Entpd6, Entpd7, Entpd8, Entr1,
Entrep1, Entrep2, Entrep3, Eny2, Eogt, Eomes, Ep300, Ep400, Epas1, Epb41, Epb41l1, Epb41l2, Epb41l3, Epb41l4b, Epb41l5, Epb42, Epc1, Epc2, Epcam, Epg5, Epha1, Epha2, Epha3, Epha4, Epha5,
Epha6, Epha7, Epha8, Ephb2, Ephb3, Ephb4, Ephb6, Ephx1, Ephx2, Ephx3, Ephx4, Epm2a, Epm2aip1, Epn1, Epn2, Epn3, Epo, Epor, Eprs1, Eps15, Eps8, Eps8l1, Eps8l2, Epx, Eral1,
Erap1, Eras, Erbb2, Erbb3, Erbin, Erc1, Erc2, Ercc1, Ercc2, Ercc3, Ercc4, Ercc5, Ercc6, Ercc6l, Ercc6l2, Ercc8, Ereg, Erfe, Erg, Erg28, Ergic1, Ergic3, Erh, Eri1, Eri2,
Eri3, Erich1, Erich2, Erich4, Erich6, Erlec1, Erlin1, Erlin2, Ermp1, Ern1, Ero1a, Ero1b, Erp29, Erp44, Errfi1, Esam, Esco1, Esco2, Esd, Esf1, Espl1, Espn, Espnl, Esr1, Esr2,
Esrp1, Esrp2, Esrra, Esrrb, Esrrg, Ess2, Esyt2, Esyt3, Etf1, Etfa, Etfb, Etfdh, Etfrf1, Ethe1, Etl4, Etnk1, Etnk2, Etnppl, Ets1, Ets2, Etv1, Etv2, Etv3, Etv4, Etv5,
Etv6, Eva1a, Eva1b, Eva1c, Evc, Evc2, Evi2a, Evi2b, Evi5, Evi5l, Evl, Evpl, Ewsr1, Exd1, Exd2, Exo1, Exo5, Exoc1, Exoc1l, Exoc2, Exoc3, Exoc3l2, Exoc3l4, Exoc4, Exoc5,
Exoc6, Exoc6b, Exoc7, Exoc8, Exog, Exosc1, Exosc10, Exosc2, Exosc3, Exosc4, Exosc5, Exosc7, Exosc8, Exosc9, Exph5, Ext1, Ext2, Extl1, Extl2, Extl3, Eya1, Eya2, Eya4, Ezh1, Ezh2,
Ezr, F10, F11r, F12, F2, F2r, F2rl1, F3, F7, F8, F830045P16Rik, F8a, F9, F930015N05Rik, Fa2h, Faah, Faap100, Faap20, Faap24, Fabp3, Fabp5, Fadd, Fads1, Fads2, Fads3,
Fads6, Faf1, Faf2, Fah, Fahd1, Fahd2a, Faim, Faiml, Fam107b, Fam110a, Fam110b, Fam110c, Fam111a, Fam114a1, Fam114a2, Fam117a, Fam117b, Fam120a, Fam120b, Fam120c, Fam124a, Fam131a, Fam131b, Fam133b, Fam135a,
Fam135b, Fam13a, Fam13c, Fam149a, Fam149b, Fam151b, Fam161a, Fam161b, Fam162a, Fam162b, Fam163a, Fam163b, Fam167a, Fam167b, Fam168a, Fam168b, Fam169a, Fam169b, Fam170b, Fam171a1, Fam171a2, Fam171b, Fam174b, Fam174c, Fam178b,
Fam180a, Fam181a, Fam181b, Fam184a, Fam185a, Fam186a, Fam187b, Fam193a, Fam193b, Fam199x, Fam204a, Fam209, Fam20a, Fam20b, Fam20c, Fam216a, Fam216b, Fam217a, Fam217b, Fam219a, Fam219b, Fam220a, Fam221a, Fam221b, Fam222b,
Fam227a, Fam227b, Fam228a, Fam229a, Fam229b, Fam234a, Fam234b, Fam236d, Fam241a, Fam241b, Fam25a, Fam32a, Fam3a, Fam3b, Fam3c, Fam47e, Fam50a, Fam53a, Fam53b, Fam53c, Fam72a, Fam76a, Fam76b, Fam78a, Fam78b,
Fam81a, Fam89a, Fam89b, Fam8a1, Fam90a1b, Fam91a1, Fam98a, Fam98c, Fan1, Fanca, Fancb, Fancc, Fancd2, Fancd2os, Fance, Fancf, Fancg, Fancl, Fancm, Fank1, Far1, Far2, Farp1, Farp2, Fars2,
Farsa, Farsb, Fas, Fasl, Fasn, Fastk, Fastkd1, Fastkd2, Fastkd3, Fat1, Fat2, Fat3, Fat4, Fate1, Fau, Faxc, Fbf1, Fbh1, Fbl, Fblim1, Fbln1, Fbln2, Fbln5, Fbln7, Fbn1,
Fbn2, Fbp1, Fbp2, Fbrs, Fbrsl1, Fbxl12, Fbxl13, Fbxl14, Fbxl16, Fbxl17, Fbxl18, Fbxl19, Fbxl2, Fbxl20, Fbxl21, Fbxl3, Fbxl4, Fbxl5, Fbxl6, Fbxl7, Fbxl8, Fbxl9, Fbxo10, Fbxo11, Fbxo17,
Fbxo2, Fbxo21, Fbxo22, Fbxo24, Fbxo25, Fbxo27, Fbxo3, Fbxo30, Fbxo32, Fbxo33, Fbxo34, Fbxo36, Fbxo38, Fbxo39, Fbxo4, Fbxo40, Fbxo41, Fbxo42, Fbxo43, Fbxo44, Fbxo45, Fbxo46, Fbxo47, Fbxo48, Fbxo5,
Fbxo6, Fbxo7, Fbxo8, Fbxo9, Fbxw10, Fbxw11, Fbxw17, Fbxw19, Fbxw2, Fbxw27, Fbxw4, Fbxw5, Fbxw7, Fbxw8, Fbxw9, Fcer1g, Fcf1, Fcgbp, Fcgrt, Fcho1, Fcho2, Fchsd1, Fchsd2, Fcmr, Fcna,
Fcor, Fcrla, Fcsk, Fdft1, Fdps, Fdx1, Fdx2, Fdxacb1, Fdxr, Fem1b, Fen1, Fer, Fer1l4, Fer1l5, Fermt1, Fermt2, Fermt3, Ferry3, Fes, Fetub, Fev, Fez1, Fezf1, Fezf2, Ffar1,
Ffar2, Ffar4, Fga, Fgd1, Fgd2, Fgd3, Fgd4, Fgd5, Fgd6, Fgf1, Fgf10, Fgf11, Fgf12, Fgf13, Fgf14, Fgf15, Fgf16, Fgf17, Fgf18, Fgf2, Fgf20, Fgf22, Fgf23, Fgf3, Fgf4,
Fgf5, Fgf6, Fgf8, Fgf9, Fgfr1, Fgfr1op2, Fgfr2, Fgfr3, Fgfr4, Fgfrl1, Fggy, Fgr, Fh1, Fhad1, Fhdc1, Fhip1b, Fhip2a, Fhip2b, Fhl1, Fhl2, Fhl3, Fhl4, Fhod1, Fibcd1, Fibp,
Ficd, Fign, Fignl1, Fignl2, Filip1, Filip1l, Fip1l1, Fis1, Fitm1, Fitm2, Fiz1, Fkbp10, Fkbp15, Fkbp1a, Fkbp1b, Fkbp2, Fkbp3, Fkbp4, Fkbp5, Fkbp6, Fkbp7, Fkbp8, Fkbp9, Fkrp, Flacc1,
Flcn, Fli1, Flii, Flna, Flnb, Flnc, Flot1, Flot2, Flrt1, Flrt2, Flrt3, Flt1, Flt3, Flt3l, Flvcr1, Flvcr2, Flywch2, Fmc1, Fmn1, Fmn2, Fmnl1, Fmo2, Fmo5, Fmr1, Fn1,
Fn3k, Fn3krp, Fnbp1, Fnbp1l, Fnbp4, Fndc1, Fndc10, Fndc11, Fndc3a, Fndc3b, Fndc3c1, Fndc4, Fndc5, Fnip1, Fnip2, Fnta, Fntb, Focad, Folh1, Folr1, Fos, Fosb, Fosl1, Fosl2, Foxa1,
Foxa2, Foxa3, Foxb1, Foxb2, Foxc1, Foxc2, Foxd2, Foxe1, Foxf1, Foxf2, Foxg1, Foxh1, Foxi1, Foxi2, Foxi3, Foxj1, Foxj2, Foxj3, Foxk1, Foxk2, Foxl2, Foxl3, Foxm1, Foxn1, Foxn2,
Foxn3, Foxn4, Foxo1, Foxo3, Foxo4, Foxo6, Foxp1, Foxp2, Foxp3, Foxp4, Foxq1, Foxr1, Foxred1, Foxred2, Foxs1, Fpgs, Fpgt, Fra10ac1, Fras1, Frat1, Frat2, Frem2, Frem3, Frg1, Frg2f1,
Frmd3, Frmd4a, Frmd4b, Frmd5, Frmd6, Frmd7, Frmd8, Frmpd1, Frmpd3, Frmpd4, Frrs1l, Frs2, Frs3, Fry, Fryl, Frzb, Fsbp, Fscn1, Fscn2, Fsd1, Fsd1l, Fshr, Fsip2, Fsip2l, Fst,
Fstl1, Fstl3, Fstl4, Fstl5, Ftcd, Fth1, Fthl17b, Fthl17f, Ftl1, Fto, Ftsj1, Ftsj3, Fubp1, Fubp3, Fuca2, Fundc1, Fundc2, Fuom, Furin, Fus, Fut1, Fut2b, Fut4, Fut7, Fut8,
Fut9, Fuz, Fv1, Fxn, Fxr1, Fxr2, Fxyd1, Fxyd3, Fxyd5, Fxyd7, Fyb1, Fyb2, Fyco1, Fyn, Fyttd1, Fzd1, Fzd10, Fzd4, Fzd5, Fzd6, Fzd7, Fzd8, Fzd9, Fzr1, G0s2,
G2e3, G3bp1, G3bp2, G430095P16Rik, G6pc3, G6pdx, Gaa, Gab1, Gab2, Gab3, Gabarap, Gabarapl2, Gabbr1, Gabbr2, Gabpa, Gabpb1, Gabpb2, Gabra1, Gabra2, Gabra3, Gabra4, Gabra5, Gabrb1, Gabrb3, Gabrd,
Gabre, Gabrg3, Gabrp, Gabrq, Gabrr2, Gad1, Gad2, Gadd45a, Gadd45b, Gadd45g, Gadl1, Gak, Gal, Gal3st1, Gal3st3, Gale, Galk1, Galk2, Galns, Galnt1, Galnt10, Galnt11, Galnt12, Galnt13, Galnt14,
Galnt15, Galnt16, Galnt17, Galnt18, Galnt2, Galnt3, Galnt4, Galnt6, Galnt7, Galnt9, Galp, Galr1, Galr2, Galr3, Galt, Gamt, Gan, Ganab, Ganc, Gapdh, Gapvd1, Gar1, Garem1, Garem2, Garin1b,
Garin3, Garin4, Garin5a, Garin5b, Garnl3, Garre1, Gars1, Gart, Gas1, Gas2, Gas2l1, Gas2l2, Gas2l3, Gas7, Gast, Gata1, Gata2, Gata3, Gata3os, Gata3un, Gata4, Gata5, Gata6, Gatad1, Gatad2a,
Gatad2b, Gatb, Gatc, Gatd1, Gatd3a, Gatm, Gba2, Gbe1, Gbf1, Gbgt1, Gbp10, Gbp4, Gbx1, Gbx2, Gcat, Gcc1, Gcc2, Gcdh, Gcfc2, Gcgr, Gchfr, Gck, Gclc, Gclm, Gcn1,
Gcnt1, Gcnt2, Gcnt4, Gcnt7, Gcsam, Gcsh, Gda, Gdap1, Gdap1l1, Gdap2, Gde1, Gdf1, Gdf10, Gdf11, Gdf15, Gdf3, Gdf5, Gdf6, Gdf9, Gdi1, Gdi2, Gdnf, Gdpd1, Gdpd2, Gdpd3,
Gdpd4, Gdpgp1, Gem, Gemin2, Gemin4, Gemin5, Gemin7, Gemin8, Gen1, Get1, Get4, Gfap, Gfer, Gfi1b, Gfm2, Gfod1, Gfod2, Gfpt1, Gfpt2, Gfra1, Gfra2, Gfra3, Gfra4, Gfy, Gga3,
Ggact, Ggct, Ggcx, Ggh, Ggn, Ggnbp1, Ggnbp2, Ggps1, Ggt1, Ggt5, Ggt6, Ggt7, Ggta1, Ghdc, Ghitm, Ghr, Ghrh, Ghrhr, Ghsr, Gid4, Gid8, Gigyf2, Gimap5, Gimap9, Gimd1,
Gin1, Ginm1, Gins1, Gins2, Gins3, Gins4, Gipc1, Gipc2, Gipc3, Gipr, Git1, Git2, Gja3, Gja4, Gja5, Gjb1, Gjb2, Gjb3, Gjb4, Gjb5, Gjb6, Gjc1, Gjc2, Gjd2, Gjd3,
Gk, Gk2, Gk5, Gkap1, Gla, Glb1, Glb1l, Glb1l2, Glcci1, Glce, Gldc, Gldn, Gle1, Glg1, Gli1, Gli2, Gli3, Glipr1l2, Glipr2, Glis1, Glis2, Glis3, Glmn, Glmp, Glo1,
Glod4, Glod5, Glp1r, Glp2r, Glra1, Glra3, Glra4, Glrb, Glrx, Glrx2, Glrx3, Glrx5, Gls, Gls2, Glt1d1, Glt28d2, Glt6d2, Glt8d2, Gltp, Glud1, Glul, Glyr1, Gm10135, Gm10190, Gm10198,
Gm10271, Gm10295, Gm10300, Gm10306, Gm10308, Gm10401, Gm10406, Gm1043, Gm10447, Gm10549, Gm10577, Gm10643, Gm10644, Gm10645, Gm10684, Gm10699, Gm10715, Gm10717, Gm10718, Gm10719, Gm10720, Gm10750, Gm10762, Gm10775, Gm10778,
Gm10797, Gm10801, Gm10803, Gm10837, Gm10840, Gm10941, Gm10961, Gm10974, Gm11011, Gm11037, Gm11042, Gm1110, Gm11116, Gm11149, Gm11168, Gm11175, Gm1123, Gm11627, Gm11733, Gm11992, Gm12185, Gm12258, Gm12728, Gm128, Gm12830,
Gm13090, Gm13274, Gm13547, Gm13889, Gm14137, Gm14190, Gm15128, Gm15217, Gm15446, Gm15517, Gm1587, Gm16181, Gm17087, Gm17324, Gm17428, Gm17535, Gm17545, Gm19426, Gm19684, Gm20379, Gm20390, Gm20422, Gm20431, Gm20441, Gm20449,
Gm20479, Gm20503, Gm20517, Gm20518, Gm20521, Gm20532, Gm20537, Gm20538, Gm20547, Gm20661, Gm20662, Gm20683, Gm20695, Gm20696, Gm21876, Gm21886, Gm21961, Gm21969, Gm21974, Gm21981, Gm21983, Gm21985, Gm21992, Gm2237, Gm2381,
Gm26596, Gm266, Gm26620, Gm26897, Gm26920, Gm26938, Gm26965, Gm27021, Gm27029, Gm28036, Gm28038, Gm28042, Gm28043, Gm28044, Gm28047, Gm28051, Gm28308, Gm28374, Gm28778, Gm29394, Gm29427, Gm29609, Gm2a, Gm3336, Gm3411,
Gm3468, Gm3604, Gm3625, Gm3667, Gm37240, Gm37388, Gm3739, Gm37988, Gm4131, Gm42421, Gm42669, Gm42674, Gm42688, Gm42791, Gm42878, Gm42957, Gm43517, Gm43552, Gm43720, Gm43738, Gm44503, Gm4491, Gm4553, Gm4707, Gm4779,
Gm4847, Gm49342, Gm49486, Gm5089, Gm5113, Gm525, Gm527, Gm5414, Gm5447, Gm5464, Gm5468, Gm5475, Gm5617, Gm5784, Gm6034, Gm6133, Gm6658, Gm6812, Gm7008, Gm7324, Gm8113, Gm8206, Gm826, Gm9, Gm94,
Gm973, Gm9776, Gm9821, Gm9837, Gm9903, Gm9922, Gm9925, Gm9945, Gm9949, Gm9955, Gm9958, Gm9961, Gm9978, Gmcl1, Gmds, Gmeb1, Gmeb2, Gmfg, Gmip, Gmnn, Gmppa, Gmppb, Gmpr, Gmpr2, Gna11,
Gna12, Gna13, Gna14, Gna15, Gnai1, Gnai2, Gnal, Gnao1, Gnaq, Gnas, Gnat1, Gnat2, Gnaz, Gnb1, Gnb1l, Gnb2, Gnb3, Gnb4, Gne, Gng10, Gng11, Gng12, Gng13, Gng4, Gng5,
Gng7, Gng8, Gngt2, Gnl1, Gnl2, Gnl3, Gnl3l, Gnmt, Gnpat, Gnpda1, Gnpnat1, Gnptab, Gnptg, Gns, Golga1, Golga2, Golga3, Golga4, Golga5, Golga7, Golga7b, Golgb1, Golim4, Golm1, Golm2,
Golph3, Golt1a, Golt1b, Gon7, Gopc, Gorab, Gorasp1, Gorasp2, Gosr1, Got1, Got2, Gp1bb, Gpa33, Gpaa1, Gpalpp1, Gpam, Gpank1, Gpat2, Gpat3, Gpat4, Gpatch11, Gpatch2, Gpatch2l, Gpatch4, Gpatch8,
Gpbp1, Gpbp1l1, Gpc1, Gpc2, Gpc4, Gpc5, Gpc6, Gpcpd1, Gpd1, Gpd1l, Gpd2, Gper1, Gphn, Gphr, Gpi1, Gpkow, Gpld1, Gpm6b, Gpn1, Gpn2, Gpn3, Gpr101, Gpr107, Gpr108, Gpr12,
Gpr132, Gpr137, Gpr137b, Gpr137c, Gpr139, Gpr143, Gpr146, Gpr149, Gpr152, Gpr153, Gpr155, Gpr156, Gpr158, Gpr160, Gpr162, Gpr165, Gpr17, Gpr173, Gpr176, Gpr180, Gpr183, Gpr19, Gpr20, Gpr27, Gpr3,
Gpr35, Gpr37, Gpr39, Gpr4, Gpr45, Gpr6, Gpr63, Gpr68, Gpr75, Gpr83, Gpr85, Gpr88, Gprasp1, Gprasp2, Gprasp3, Gprc5a, Gprc5c, Gprin1, Gprin2, Gprin3, Gps1, Gps2, Gpsm1, Gpsm2, Gpt,
Gpt2, Gpx1, Gpx3, Gpx4, Gramd1a, Gramd1b, Gramd1c, Gramd2a, Gramd2b, Gramd4, Grap, Grap2, Grb10, Grb14, Grb2, Grb7, Grcc10, Greb1, Greb1l, Grem1, Grem2, Grep1, Grhl1, Grhl2, Grhl3,
Grhpr, Gria1, Gria2, Gria3, Gria4, Grid1, Grid2, Grid2ip, Grifin, Grik1, Grik2, Grik3, Grik4, Grik5, Grin1, Grin2a, Grin2b, Grin2c, Grin2d, Grin3a, Grin3b, Grina, Grip1, Grip2, Gripap1,
Grk1, Grk2, Grk3, Grk4, Grk5, Grk6, Grm1, Grm2, Grm3, Grm4, Grm8, Grn, Grpel1, Grpel2, Grsf1, Grtp1, Gsap, Gsc2, Gscdt, Gsdma, Gsdma2, Gsdma3, Gsdmc, Gsdmd, Gsdme,
Gse1, Gsg1, Gsg1l, Gsg1l2, Gsk3a, Gsk3b, Gskip, Gsn, Gspt1, Gspt2, Gss, Gsta3, Gsta5, Gstcd, Gstm1, Gstm2, Gstm4, Gstm5, Gstm6, Gstm7, Gsto1, Gsto2, Gstp1, Gstp2, Gstt3,
Gstt4, Gstz1, Gsx1, Gsx2, Gtf2a1, Gtf2a1l, Gtf2a2, Gtf2b, Gtf2e1, Gtf2e2, Gtf2f1, Gtf2h1, Gtf2h2, Gtf2h3, Gtf2h4, Gtf2h5, Gtf2i, Gtf2ird1, Gtf2ird2, Gtf3a, Gtf3c1, Gtf3c2, Gtf3c3, Gtf3c4, Gtf3c5,
Gtf3c6, Gtpbp1, Gtpbp10, Gtpbp2, Gtpbp3, Gtpbp4, Gtpbp6, Gtsf1, Guca1b, Guca2b, Gucd1, Gucy1a1, Gucy1a2, Gucy1b1, Gucy1b2, Guf1, Guk1, Gulo, Gulp1, Gusb, Gxylt1, Gxylt2, Gyg1, Gykl1, Gys1,
Gzf1, Gzmc, Gzmm, H13, H1f0, H1f1, H1f10, H1f2, H1f4, H1f6, H1f7, H1f8, H1f9, H2-Ab1, H2-D1, H2-DMa, H2-DMb2, H2-Eb1, H2-Eb2, H2-K1, H2-Q10, H2-T13, H2-T23, H2-T25, H2ab2,
H2ac1, H2ac11, H2ac12, H2ac13, H2ac15, H2ac18, H2ac20, H2ac22, H2ac23, H2ac4, H2ac6, H2ac7, H2ac8, H2ax, H2az1, H2az2, H2bc1, H2bc12, H2bc14, H2bc18, H2bc21, H2bc27, H2bc3, H2bc4, H2bc7,
H3-3a, H3c1, H3c2, H4c1, H60b, H60c, H6pd, Haao, Habp2, Habp4, Hacd1, Hacd2, Hacd3, Hacd4, Hace1, Hacl1, Hacl2, Hadh, Hadha, Hadhb, Hagh, Hal, Hamp, Hand1, Hand2,
Hap1, Hapln2, Hapln3, Hapln4, Harbi1, Hars1, Hars2, Has1, Has2, Has3, Haspin, Hat1, Haus1, Haus2, Haus3, Haus4, Haus5, Haus6, Haus7, Haus8, Hax1, Hbegf, Hbp1, Hbs1l, Hcar1,
Hccs, Hcfc1, Hcfc2, Hck, Hcls1, Hcn1, Hcn2, Hcn3, Hcn4, Hcrtr1, Hcrtr2, Hdac1, Hdac10, Hdac11, Hdac4, Hdac5, Hdac6, Hdac7, Hdac8, Hddc2, Hddc3, Hdgf, Hdgfl1, Hdgfl2, Hdgfl3,
Hdhd2, Hdhd5, Hdlbp, Hdx, Heatr1, Heatr3, Heatr5a, Heatr5b, Heatr6, Heca, Hectd1, Hectd2, Hectd3, Hectd4, Hecw2, Heg1, Helb, Hells, Helq, Helt, Helz, Helz2, Hemk1, Hemk2, Henmt1,
Hepacam2, Herc1, Herc2, Herc3, Herc6, Herpud1, Herpud2, Hes1, Hes2, Hes5, Hes6, Hes7, Hexa, Hexd, Hexim1, Hexim2, Hey2, Heyl, Hfe, Hfm1, Hgfac, Hgs, Hgsnat, Hhat, Hhatl,
Hhex, Hhip, Hhipl1, Hhipl2, Hibadh, Hibch, Hic1, Hic2, Hid1, Hif1a, Hif1an, Hif3a, Higd1a, Higd1b, Higd1c, Hikeshi, Hilpda, Hinfp, Hint1, Hint2, Hint3, Hip1, Hip1r, Hipk1, Hipk2,
Hipk3, Hipk4, Hira, Hirip3, Hist1h2ap, Hivep1, Hivep2, Hivep3, Hjurp, Hk1, Hk2, Hkdc1, Hlcs, Hlf, Hltf, Hlx, Hmbox1, Hmbs, Hmces, Hmcn1, Hmcn2, Hmg20a, Hmg20b, Hmga1, Hmga2,
Hmgb1, Hmgb2, Hmgb3, Hmgcl, Hmgcll1, Hmgcr, Hmgcs1, Hmgcs2, Hmgn1, Hmgn2, Hmgn3, Hmgn5, Hmgxb3, Hmgxb4, Hmmr, Hmox1, Hmox2, Hmx1, Hmx2, Hmx3, Hnf1a, Hnf1b, Hnf4a, Hnrnpa0, Hnrnpa1,
Hnrnpa2b1, Hnrnpa3, Hnrnpab, Hnrnpc, Hnrnpd, Hnrnpdl, Hnrnpf, Hnrnph1, Hnrnph2, Hnrnph3, Hnrnpk, Hnrnpl, Hnrnpll, Hnrnpm, Hnrnpr, Hnrnpu, Hnrnpul1, Hoga1, Homer1, Homer2, Homer3, Homez, Hook1, Hook2, Hook3,
Hopx, Hormad1, Hormad2, Hoxa1, Hoxa10, Hoxa11, Hoxa2, Hoxa3, Hoxa4, Hoxa5, Hoxa7, Hoxa9, Hoxb1, Hoxb13, Hoxb3, Hoxb5, Hoxb6, Hoxb7, Hoxb9, Hoxc10, Hoxc11, Hoxc13, Hoxc4, Hoxc5, Hoxc8,
Hoxc9, Hoxd1, Hoxd10, Hoxd13, Hoxd3, Hoxd8, Hp, Hp1bp3, Hpca, Hpcal1, Hpcal4, Hpd, Hpdl, Hpf1, Hpgd, Hpgds, Hpn, Hprt1, Hps1, Hps3, Hps4, Hps5, Hps6, Hpse, Hr,
Hras, Hrct1, Hrh1, Hrh2, Hrh3, Hrk, Hrob, Hs1bp3, Hs2st1, Hs3st1, Hs3st2, Hs3st3a1, Hs3st4, Hs3st5, Hs3st6, Hs6st1, Hs6st2, Hs6st3, Hsbp1, Hscb, Hsd11b1, Hsd17b1, Hsd17b10, Hsd17b11, Hsd17b12,
Hsd17b13, Hsd17b14, Hsd17b2, Hsd17b4, Hsd17b8, Hsd3b3, Hsd3b6, Hsd3b7, Hsdl1, Hsdl2, Hsf1, Hsf2, Hsf2bp, Hsf4, Hsf5, Hsh2d, Hsp90aa1, Hsp90ab1, Hsp90b1, Hspa12a, Hspa12b, Hspa14, Hspa1b, Hspa2, Hspa4,
Hspa4l, Hspa5, Hspa8, Hspa9, Hspb1, Hspb2, Hspb6, Hspb7, Hspb8, Hspb9, Hspbap1, Hspbp1, Hspd1, Hspe1, Hspg2, Hsph1, Htatip2, Htatsf1, Htr1b, Htr1d, Htr1f, Htr2c, Htr3a, Htr3b, Htr4,
Htr5a, Htr5b, Htr6, Htr7, Htra1, Htra2, Htra3, Hunk, Hus1, Hus1b, Huwe1, Hvcn1, Hyal1, Hyal2, Hyal5, Hycc1, Hycc2, Hykk, Hyls1, Hyou1, Hypk, I0C0044D17Rik, Iah1, Iapp, Iars1,
Iars2, Iba57, Ibtk, Ica1, Ica1l, Icam1, Icam5, Ice1, Ice2, Icmt, Icosl, Id1, Id2, Id3, Id4, Idh1, Idh2, Idh3a, Idh3b, Idh3g, Idi1, Idnk, Ido1, Ido2, Ids,
Idua, Ier3, Ier3ip1, Ier5, Ier5l, Iffo1, Iffo2, Ifi205, Ifi211, Ifi27l2a, Ifi44l, Ifi47, Ifih1, Ifitm10, Ifitm5, Ifitm7, Ifna12, Ifnar1, Ifnar2, Ifngr1, Ifngr2, Ifnl2, Ifnl3, Ifnlr1, Ifrd1,
Ifrd2, Ift122, Ift140, Ift172, Ift20, Ift22, Ift25, Ift38, Ift43, Ift46, Ift52, Ift54, Ift56, Ift57, Ift74, Ift80, Ift81, Ift88, Iftap, Igdcc3, Igdcc4, Igf1, Igf1r, Igf2, Igf2bp1,
Igf2bp2, Igf2bp3, Igf2r, Igfals, Igfbp2, Igfbp3, Igfbp4, Igfbpl1, Igflr1, Igfn1, Igha, Ighg1, Ighg2b, Ighmbp2, Ighv1-56, Ighv1-67, Ighv7-1, Iglon5, Igsf1, Igsf10, Igsf11, Igsf3, Igsf8, Igsf9, Igsf9b,
Igtp, Ihh, Ik, Ikbip, Ikbkb, Ikbke, Ikbkg, Ikzf2, Ikzf3, Ikzf4, Ikzf5, Il10ra, Il10rb, Il11, Il11ra1, Il12a, Il12rb1, Il12rb2, Il13, Il13ra1, Il15ra, Il16, Il17b, Il17c, Il17d,
Il17ra, Il17rb, Il17rc, Il17rd, Il17re, Il18r1, Il18rap, Il1r1, Il1r2, Il1rap, Il1rapl2, Il1rl2, Il20ra, Il20rb, Il21r, Il22ra1, Il25, Il27, Il27ra, Il2ra, Il2rb, Il3, Il31, Il34, Il3ra,
Il4, Il4i1, Il6, Il6ra, Il6st, Il7, Il9r, Ildr1, Ildr2, Ilf2, Ilf3, Ilk, Ilkap, Ilrun, Immp1l, Immp2l, Immt, Imp4, Impa1, Impa2, Impdh1, Impdh2, Inafm1, Inafm2, Inava,
Inca1, Incenp, Inf2, Ing1, Ing2, Ing3, Ing5, Inha, Inhbb, Inhbe, Inhca, Inip, Inka1, Inka2, Ino80, Ino80b, Ino80c, Ino80d, Ino80e, Inpp1, Inpp4a, Inpp4b, Inpp5a, Inpp5b, Inpp5e,
Inpp5f, Inpp5j, Inpp5k, Inppl1, Insc, Insig1, Insig2, Insl3, Insl6, Insm1, Insm2, Insr, Insrr, Insyn1, Insyn2a, Ints1, Ints10, Ints11, Ints12, Ints13, Ints14, Ints2, Ints3, Ints5, Ints6,
Ints6l, Ints7, Ints9, Intu, Invs, Ip6k1, Ip6k2, Ip6k3, Ipmk, Ipo13, Ipo4, Ipo5, Ipo7, Ipo8, Ipo9, Ipp, Ippk, Iqank1, Iqcb1, Iqcc, Iqce, Iqcf3, Iqcg, Iqch, Iqck,
Iqcm, Iqgap2, Iqgap3, Iqsec1, Iqsec2, Iqsec3, Iqub, Irag1, Irag2, Irak1, Irak1bp1, Irak2, Irak3, Irak4, Irf1, Irf2, Irf2bp1, Irf2bp2, Irf2bpl, Irf3, Irf4, Irf5, Irf6, Irf7, Irf8,
Irf9, Irgm1, Irgm2, Irs1, Irs2, Irs3, Irs4, Irx1, Irx2, Irx3, Irx4, Irx5, Irx6, Isca1, Isca2, Iscu, Isg20, Isg20l2, Isl1, Isl2, Islr2, Ism1, Ism2, Isoc1, Isoc2a,
Isoc2b, Ist1, Isx, Isy1, Isyna1, Itch, Itfg2, Itga1, Itga10, Itga11, Itga2, Itga2b, Itga3, Itga4, Itga6, Itga7, Itga8, Itga9, Itgad, Itgav, Itgax, Itgb1, Itgb1bp1, Itgb3, Itgb3bp,
Itgb4, Itgb5, Itgb8, Itgbl1, Itih1, Itih3, Itih4, Itih5, Itln1, Itm2a, Itm2b, Itm2c, Itpa, Itpk1, Itpka, Itpkc, Itpr1, Itpr2, Itpr3, Itprid1, Itprid2, Itprip, Itpripl1, Itpripl2, Itsn1,
Itsn2, Ivd, Ivns1abp, Iws1, Izumo1r, Izumo2, Izumo4, Jade1, Jade2, Jade3, Jag1, Jag2, Jak2, Jak3, Jakmip1, Jakmip2, Jam2, Jam3, Jaml, Jarid2, Jazf1, Jdp2, Jhy, Jkamp, Jmjd1c,
Jmjd4, Jmjd6, Jmjd7, Jmjd8, Jmy, Josd1, Josd2, Jph1, Jph2, Jph3, Jpt1, Jpt2, Jrk, Jtb, Jun, Jup, Kalrn, Kank1, Kank2, Kank3, Kank4, Kansl1, Kansl1l, Kansl2, Kansl3,
Kantr, Kars1, Kat14, Kat2a, Kat2b, Kat6a, Kat6b, Kat7, Katna1, Katnal1, Katnal2, Katnbl1, Katnip, Kazald1, Kazn, Kbtbd11, Kbtbd12, Kbtbd13, Kbtbd2, Kbtbd3, Kbtbd4, Kbtbd6, Kbtbd7, Kbtbd8, Kcmf1,
Kcna1, Kcna10, Kcna2, Kcna3, Kcna4, Kcna6, Kcnab1, Kcnab2, Kcnab3, Kcnb1, Kcnb2, Kcnc1, Kcnc2, Kcnc3, Kcnc4, Kcnd1, Kcnd2, Kcnd3, Kcne1, Kcne3, Kcne5, Kcng1, Kcng3, Kcng4, Kcnh1,
Kcnh2, Kcnh3, Kcnh4, Kcnh5, Kcnh6, Kcnh7, Kcnh8, Kcnip1, Kcnip2, Kcnip3, Kcnip4, Kcnj10, Kcnj11, Kcnj12, Kcnj14, Kcnj15, Kcnj16, Kcnj2, Kcnj3, Kcnj4, Kcnj5, Kcnj6, Kcnj8, Kcnk1, Kcnk10,
Kcnk12, Kcnk13, Kcnk15, Kcnk16, Kcnk18, Kcnk2, Kcnk3, Kcnk5, Kcnk6, Kcnk7, Kcnk9, Kcnma1, Kcnmb1, Kcnmb3, Kcnmb4, Kcnn1, Kcnn2, Kcnn3, Kcnq1, Kcnq2, Kcnq3, Kcnq4, Kcnq5, Kcns1, Kcns2,
Kcns3, Kcnt1, Kcnt2, Kcnv1, Kcp, Kctd1, Kctd10, Kctd11, Kctd12, Kctd13, Kctd14, Kctd15, Kctd17, Kctd18, Kctd19, Kctd2, Kctd20, Kctd21, Kctd3, Kctd5, Kctd6, Kctd7, Kctd9, Kdelr1, Kdelr2,
Kdelr3, Kdf1, Kdg4, Kdm1a, Kdm1b, Kdm2b, Kdm3a, Kdm3b, Kdm4a, Kdm4b, Kdm4c, Kdm4d, Kdm5a, Kdm5b, Kdm5c, Kdm6a, Kdm6b, Kdm7a, Kdr, Kdsr, Keap1, Khdc1b, Khdc4, Khdrbs1, Khdrbs2,
Khdrbs3, Khk, Khnyn, Khsrp, Kiaa0100, Kiaa0895, Kiaa1522, Kidins220, Kif11, Kif12, Kif13a, Kif14, Kif15, Kif16b, Kif17, Kif18a, Kif18b, Kif19a, Kif1a, Kif1b, Kif1c, Kif20a, Kif20b, Kif21b, Kif22,
Kif23, Kif24, Kif26a, Kif26b, Kif2a, Kif2c, Kif3a, Kif3b, Kif3c, Kif5b, Kif5c, Kif6, Kif7, Kif9, Kifap3, Kifbp, Kifc1, Kifc2, Kifc3, Kifc5b, Kin, Kirrel1, Kirrel2, Kirrel3, Kiss1,
Kiss1r, Kit, Kitl, Kiz, Klc1, Klc2, Klc3, Klc4, Klf10, Klf11, Klf13, Klf14, Klf15, Klf16, Klf17, Klf2, Klf3, Klf4, Klf7, Klf8, Klf9, Klhdc1, Klhdc10, Klhdc2, Klhdc3,
Klhdc8a, Klhdc8b, Klhl10, Klhl11, Klhl12, Klhl13, Klhl14, Klhl15, Klhl17, Klhl18, Klhl2, Klhl20, Klhl22, Klhl25, Klhl26, Klhl28, Klhl29, Klhl3, Klhl32, Klhl33, Klhl34, Klhl35, Klhl36, Klhl38, Klhl4,
Klhl42, Klhl7, Klhl9, Klk1, Klk11, Klk12, Klk13, Klk1b1, Klk1b26, Klk1b5, Klk4, Klk5, Klk6, Klk7, Klk8, Klrg2, Kmo, Kmt2a, Kmt2b, Kmt2d, Kmt2e, Kmt5a, Kmt5b, Kmt5c, Kndc1,
Knop1, Knstrn, Kntc1, Kpna1, Kpna2, Kpna3, Kpna4, Kpna6, Kpna7, Kpnb1, Kptn, Krabd3, Kras, Krcc1, Kremen1, Kremen2, Kri1, Krit1, Krr1, Krt1, Krt12, Krt13, Krt15, Krt16, Krt17,
Krt18, Krt2, Krt222, Krt27, Krt31, Krt32, Krt33a, Krt33b, Krt34, Krt4, Krt7, Krt72, Krt74, Krt77, Krt78, Krt79, Krt8, Krt80, Krt81, Krt83, Krt84, Krt87, Krtap10-25, Krtap10-29, Krtap10-31,
Krtap11-1, Krtap12-1, Krtap12-20, Krtap12-22, Krtap12-23, Krtap17-1, Krtap28-10, Krtap28-13, Krtap4-24, Krtap5-20, Krtap5-3, Krtap6-3, Krtap9-5, Krtcap2, Krtcap3, Ksr1, Ksr2, Ktn1, Kxd1, Kyat1, Kyat3, L1cam, L2hgdh, L3hypdh, L3mbtl1,
L3mbtl2, L3mbtl3, L3mbtl4, Lacc1, Lactb, Lactb2, Lactbl1, Lad1, Lag3, Lage3, Lair1, Lalba, Lama1, Lama2, Lama3, Lama4, Lama5, Lamb1, Lamb2, Lamb3, Lamc1, Lamc2, Lamc3, Lamp1, Lamp2,
Lamp5, Lamtor1, Lamtor2, Lamtor3, Lamtor4, Lamtor5, Lancl1, Lancl2, Lap3, Laptm4a, Laptm4b, Large1, Large2, Larp1, Larp1b, Larp4, Larp4b, Larp6, Larp7, Lars2, Las1l, Lasp1, Lat, Lat2, Lats1,
Lats2, Layn, Lbh, Lbhd1, Lbhd2, Lbp, Lbr, Lbx1, Lbx2, Lca5, Lca5l, Lcat, Lce1b, Lce1h, Lck, Lclat1, Lcmt1, Lcmt2, Lcn12, Lcn2, Lcn6, Lcn8, Lcn9, Lcor, Lcorl,
Lcp1, Lctl, Ldaf1, Ldb1, Ldb2, Ldb3, Ldha, Ldhal6b, Ldhb, Ldhd, Ldlrad1, Ldlrad2, Ldlrad3, Ldlrad4, Ldlrap1, Ldoc1, Lef1, Lefty1, Lefty2, Lekr1, Lelp1, Lemd1, Lemd2, Lemd3, Leng8,
Leo1, Lep, Lepr, Leprot, Leprotl1, Letm1, Letm2, Letmd1, Lfng, Lgals1, Lgals12, Lgals2, Lgals3, Lgals3bp, Lgals4, Lgals7, Lgals8, Lgals9, Lgalsl, Lgi1, Lgi2, Lgi3, Lgi4, Lgmn, Lgr4,
Lgr5, Lgr6, Lhb, Lhfpl1, Lhfpl2, Lhfpl5, Lhfpl6, Lhfpl7, Lhpp, Lhx1, Lhx2, Lhx3, Lhx4, Lhx5, Lhx6, Lhx9, Lias, Lif, Lifr, Lig1, Lig3, Lig4, Lim2, Lima1, Limch1,
Limd1, Limd2, Lime1, Limk1, Limk2, Lims1, Lims2, Lin28a, Lin37, Lin52, Lin54, Lin7b, Lin9, Lingo1, Lingo2, Lingo3, Lins1, Lipa, Lipe, Lipg, Liph, Lipi, Lipo3, Lipt1, Lipt2,
Litaf, Litafd, Lix1l, Llgl1, Llgl2, Llph, Lman1, Lman2l, Lmbr1, Lmbr1l, Lmbrd1, Lmbrd2, Lmcd1, Lmf1, Lmf2, Lmln, Lmna, Lmnb1, Lmnb2, Lmntd1, Lmo1, Lmo2, Lmo3, Lmo4, Lmo7,
Lmod1, Lmod2, Lmtk2, Lmtk3, Lmx1a, Lnpep, Lnpk, Lnx1, Lnx2, Lonp1, Lonp2, Lonrf1, Lonrf2, Lonrf3, Loxhd1, Loxl3, Loxl4, Lpar1, Lpar2, Lpar3, Lpar5, Lpcat1, Lpcat2, Lpcat3, Lpcat4,
Lpgat1, Lpin1, Lpin2, Lpin3, Lpl, Lpo, Lpp, Lrat, Lratd1, Lrba, Lrch1, Lrch2, Lrch3, Lrch4, Lrcol1, Lrfn1, Lrfn2, Lrfn3, Lrfn4, Lrfn5, Lrguk, Lrif1, Lrig1, Lrig2, Lrig3,
Lrit1, Lrmda, Lrp1, Lrp11, Lrp12, Lrp2, Lrp2bp, Lrp3, Lrp4, Lrp5, Lrp6, Lrp8, Lrpap1, Lrpprc, Lrr1, Lrrc1, Lrrc10, Lrrc10b, Lrrc14, Lrrc15, Lrrc2, Lrrc20, Lrrc24, Lrrc27, Lrrc28,
Lrrc3, Lrrc30, Lrrc32, Lrrc36, Lrrc37a, Lrrc3b, Lrrc4, Lrrc40, Lrrc41, Lrrc42, Lrrc43, Lrrc45, Lrrc46, Lrrc47, Lrrc49, Lrrc4b, Lrrc4c, Lrrc51, Lrrc56, Lrrc57, Lrrc58, Lrrc59, Lrrc61, Lrrc63, Lrrc7,
Lrrc71, Lrrc73, Lrrc74b, Lrrc75a, Lrrc75b, Lrrc8a, Lrrc8b, Lrrc8c, Lrrc8d, Lrrc8e, Lrrc9, Lrrcc1, Lrrd1, Lrrfip1, Lrrfip2, Lrriq1, Lrriq3, Lrriq4, Lrrk1, Lrrk2, Lrrn2, Lrrtm1, Lrrtm3, Lrsam1, Lrwd1,
Lsamp, Lsg1, Lsm1, Lsm10, Lsm11, Lsm12, Lsm14a, Lsm14b, Lsm2, Lsm3, Lsm4, Lsm5, Lsm6, Lsm7, Lsm8, Lsp1, Lsr, Lss, Lta, Lta4h, Ltb, Ltbp1, Ltbp2, Ltbp4, Ltbr,
Ltf, Ltk, LTO1, Luc7l, Luc7l2, Luc7l3, Lurap1, Lurap1l, Luzp1, Luzp2, Lvrn, Lxn, Ly6d, Ly6e, Ly6g2, Ly6g5b, Ly6g6c, Ly6g6d, Ly6g6g, Ly6h, Ly6k, Ly6l, Ly6m, Ly75, Ly9,
Lyar, Lyl1, Lynx1, Lypd1, Lypd3, Lypd4, Lypd5, Lypd6, Lypd6b, Lypla1, Lypla2, Lyplal1, Lyrm1, Lyrm2, Lyrm4, Lyrm7, Lyrm9, Lyset, Lysmd1, Lysmd2, Lysmd3, Lysmd4, Lyst, Lyzl4, Lzic,
Lztfl1, Lztr1, Lzts1, Lzts2, Lzts3, M1ap, M6pr, Mab21l1, Mab21l2, Mab21l3, Mab21l4, Macf1, Macir, Maco1, Macrod2, Macroh2a1, Macroh2a2, Mad1l1, Mad2l1, Mad2l1bp, Mad2l2, Madd, Maea, Mael, Maf,
Maf1, Mafa, Mafb, Maff, Mafg, Mafk, Mag, Magea13, Magea14, Mageb16, Mageb3, Maged1, Maged2, Magee1, Mageh1, Magel2, Magi1, Magi2, Magi3, Magix, Magohb, Magt1, Maip1, Majin, Mak,
Mak16, Mal, Mal2, Mall, Malsu1, Malt1, Mamdc2, Mamdc4, Maml1, Maml2, Maml3, Mamld1, Mamstr, Man1a2, Man1b1, Man1c1, Man2a1, Man2a2, Man2b1, Man2b2, Man2c1, Manba, Maneal, Manf, Mansc4,
Maoa, Maob, Map10, Map1a, Map1b, Map1lc3a, Map1lc3b, Map1s, Map2, Map2k1, Map2k2, Map2k3, Map2k4, Map2k5, Map2k7, Map3k1, Map3k10, Map3k11, Map3k12, Map3k14, Map3k15, Map3k2, Map3k20, Map3k21, Map3k3,
Map3k4, Map3k5, Map3k6, Map3k7, Map3k8, Map3k9, Map4, Map4k1, Map4k2, Map4k3, Map4k4, Map4k5, Map6, Map6d1, Map7, Map7d1, Map7d2, Map7d3, Map9, Mapda, Mapk1, Mapk10, Mapk12, Mapk13, Mapk14,
Mapk15, Mapk1ip1, Mapk1ip1l, Mapk3, Mapk4, Mapk6, Mapk7, Mapk8, Mapk8ip2, Mapk8ip3, Mapk9, Mapkap1, Mapkapk2, Mapkapk3, Mapkapk5, Mapkbp1, Mapre1, Mapre2, Mapt, Marchf1, Marchf10, Marchf11, Marchf2, Marchf3, Marchf4,
Marchf5, Marchf6, Marchf7, Marchf8, Marchf9, Marcks, Marcksl1, Marf1, Mark1, Mark2, Mark3, Mark4, Mars1, Mars2, Marveld1, Marveld2, Marveld3, Mas1, Maskbp3, Masp1, Masp2, Mast1, Mast2, Mast3, Mast4,
Mastl, Mat2a, Mat2b, Matcap1, Matk, Matn2, Matn3, Matn4, Matr3, Mau2, Mavs, Max, Mb, Mb21d2, Mbd2, Mbd3, Mbd4, Mbd5, Mbd6, Mbip, Mblac2, Mbnl1, Mbnl2, Mbnl3, Mboat1,
Mboat2, Mboat7, Mbp, Mbtd1, Mbtps2, Mc3r, Mc4r, Mc5r, Mcam, Mcat, Mcc, Mccc1, Mccc2, Mcee, Mcemp1, Mcf2, Mcf2l, Mcfd2, Mcidas, Mcl1, Mcm10, Mcm2, Mcm3ap, Mcm4, Mcm6,
Mcm7, Mcm8, Mcmbp, Mcmdc2, Mcoln1, Mcoln2, Mcph1, Mcrip1, Mcrip2, Mcrs1, Mctp1, Mctp2, Mcts1, Mcts2, Mcu, Mcub, Mcur1, Mdc1, Mdfi, Mdfic, Mdfic2, Mdga1, Mdga2, Mdh1, Mdh1b,
Mdh2, Mdk, Mdm2, Mdn1, Mdp1, Me1, Me2, Me3, Mea1, Meaf6, Meak7, Mecom, Mecp2, Mecr, Med1, Med10, Med11, Med12, Med12l, Med13, Med13l, Med14, Med15, Med16, Med17,
Med18, Med19, Med20, Med21, Med22, Med24, Med25, Med26, Med27, Med28, Med29, Med30, Med31, Med4, Med7, Med8, Medag, Mef2a, Mef2b, Mef2c, Mef2d, Megf10, Megf11, Megf6, Megf8,
Megf9, Mei1, Mei4, Meig1, Meikin, Meiob, Meioc, Meiosin, Meis1, Meis2, Meis3, Meltf, Memo1, Men1, Meox1, Meox2, Mepce, Mertk, Mesd, Mesp2, Mest, Met, Metap1, Metap1d, Metap2
